# respiratory chain complex i

Organism: Homo sapiens
Source: Harmonizome dataset COMPARTMENTS Text-mining Protein Localization Evidence Scores
Set type: cellular component
Association: protein-cellular component associations from automated text-mining of biomedical literature
Measurement: association by text-mining

Respiratory chain complex I is an enzyme of the respiratory chain. It consists of several polypeptide chains and is L-shaped, with a horizontal arm lying in the membrane and a vertical arm that projects into the matrix. The electrons of NADH enter the chain at this complex. (Gene Ontology, GO_0045271)

Genes (104):
NDUFS7, SLC52A1, NDUFS3, NDUFS4, NDUFV2, ACAD9, NDUFB6, NDUFS1, NDUFA1, NDUFA13, AARS2, COQ8A, NDUFS2, NDUFA5, AIFM1, ATP5PD, CS, CRYZ, ERI1, NDUFA11, SLC52A3, SLC5A3, SLC22A4, NDUFS8, NDUFA12,
NDUFAF2, DECR1, COQ6, NDUFAF1, SLC19A2, ETFB, COXFA4, TUFM, AGK, PDSS2, NR3C2, TMEM70, NDUFA9, UPF2, PLIN5, HTR2A, ATP5F1A, POLG, NKX2-5, TWNK, CASP3, GDAP1, ETFDH, COQ2, TRIM63,
SUCLA2, YJU2B, COX5B, ISCU, ROS1, NDUFB11, AFG3L2, CAT, IFITM3, COQ9, ATIC, IMPA1, UPF1, MT-ATP8, COX5A, ETFA, NOX4, NDUFA2, AARS1, PPIF, SOD2, GLRX, FH, NDUFA6, MTERF1,
CDH23, NDUFA7, ATP7B, NDUFV1, NGB, RCC1, TRPM7, PARK7, IDH2, PDSS1, C1QBP, GZMA, ELAVL3, MPIG6B, ELP1, KCNA5, EDN1, PNPLA2, GPX5, NDUFS6, LRRK2, RASA1, PLIN1, LIPE, PLIN2,
FXN, CYBA, IFNB1, GATA4
